Organism: Homo sapiens
Source: miEAA, miRTarBase mature

microRNAs (85):
hsa-miR-5587-5p, hsa-miR-5089-5p, hsa-miR-6848-3p, hsa-miR-646, hsa-miR-4445-5p, hsa-miR-1185-1-3p, hsa-miR-580-5p, hsa-miR-1185-2-3p, hsa-miR-4731-5p, hsa-miR-16-5p, hsa-miR-503-5p, hsa-miR-15a-5p, hsa-miR-4722-3p, hsa-miR-550b-2-5p, hsa-miR-6766-3p, hsa-miR-6506-5p, hsa-miR-6843-3p, hsa-miR-1271-3p, hsa-miR-3663-5p, hsa-miR-1-3p, hsa-miR-4772-5p, hsa-miR-3662, hsa-miR-3120-5p, hsa-miR-4711-3p, hsa-miR-497-5p,
hsa-miR-550a-5p, hsa-miR-619-5p, hsa-miR-210-5p, hsa-miR-3934-5p, hsa-miR-374b-3p, hsa-miR-195-5p, hsa-miR-508-3p, hsa-miR-6790-3p, hsa-miR-498-5p, hsa-miR-144-3p, hsa-miR-2681-5p, hsa-miR-424-5p, hsa-miR-6504-3p, hsa-let-7f-2-3p, hsa-miR-383-5p, hsa-miR-378a-5p, hsa-miR-1225-3p, hsa-miR-346, hsa-miR-125a-3p, hsa-miR-5001-3p, hsa-miR-6888-3p, hsa-miR-4279, hsa-miR-4524a-5p, hsa-miR-4524b-5p, hsa-miR-6747-3p,
hsa-miR-5011-5p, hsa-miR-569, hsa-miR-5589-5p, hsa-miR-4288, hsa-miR-409-3p, hsa-miR-632, hsa-miR-484, hsa-miR-18a-5p, hsa-miR-944, hsa-miR-764, hsa-miR-590-3p, hsa-miR-6821-3p, hsa-miR-1233-3p, hsa-miR-219a-5p, hsa-miR-6889-3p, hsa-miR-550a-3-5p, hsa-miR-2053, hsa-miR-6727-3p, hsa-miR-6769a-3p, hsa-miR-6131, hsa-miR-15b-5p, hsa-miR-512-3p, hsa-miR-4782-3p, hsa-miR-1914-5p, hsa-miR-7151-3p,
hsa-miR-3155b, hsa-miR-1976, hsa-miR-4438, hsa-miR-6838-5p, hsa-miR-6801-5p, hsa-miR-33a-3p, hsa-miR-3155a, hsa-miR-101-3p, hsa-miR-1247-3p, hsa-miR-640

microRNA set: MOB4
